syntaxin-1 binding
Homo sapiens, Gene Ontology annotations

Binding to a syntaxin-1 SNAP receptor.

Identifier: GO:0017075
Parent terms: is a syntaxin binding
Aspect: molecular function
Evidence codes: IBA biological aspect of ancestor; IPI physical interaction; ISS sequence or structural similarity; NAS non-traceable author statement

Genes annotated directly (11):
- DAPK1 (death associated protein kinase 1): enables, IPI with STX1A PMID:12730201
- LRRK2 (leucine rich repeat kinase 2): enables, IPI with UniProtKB:P61264 (occurs in brain) PMID:21307259
- NSF (N-ethylmaleimide sensitive factor, vesicle fusing ATPase): enables, ISS (occurs in brain)
- PRRT2 (proline rich transmembrane protein 2): enables, ISS
- SNAP25 (synaptosome associated protein 25): enables, IPI with STX1A PMID:12730201; IBA
- SNPH (syntaphilin): enables, NAS PMID:10707983
- STXBP1 (syntaxin binding protein 1): enables, IPI with STX1A PMID:12730201; IPI with STX1A PMID:19748891; ISS; IBA
- STXBP5 (syntaxin binding protein 5): enables, ISS
- SYT1 (synaptotagmin 1): enables, ISS (occurs in brain; part of cellular response to calcium ion)
- UNC13A (unc-13 homolog A): enables, ISS; IBA
- VAMP2 (vesicle associated membrane protein 2): enables, ISS; IBA

Genes annotated directly: enables, IBA (4):
- STXBP2 (syntaxin binding protein 2)
- STXBP3 (syntaxin binding protein 3)
- UNC13B (unc-13 homolog B)
- UNC13C (unc-13 homolog C)
